GO term: antioxidant activity
Species: Canis lupus familiaris
Database: Gene Ontology annotations
Description: Inhibition of the reactions brought about by dioxygen (O2) or peroxides. Usually the antioxidant is effective because it can itself be more easily oxidized than the substance protected. The term is often applied to components that can trap free radicals, thereby breaking the chain reaction that normally leads to extensive biological damage.
Identifier: GO:0016209
Parent terms: is a molecular_function
Child terms with annotated genes: glutathione-disulfide reductase (NADPH) activity (4); peroxidase activity (51); superoxide dismutase activity (5); thioredoxin-disulfide reductase (NADPH) activity (5); sulfiredoxin activity (2); glutathione dehydrogenase (ascorbate) activity (6)
Aspect: molecular function
Evidence codes: IBA biological aspect of ancestor; IEA electronic annotation

Genes annotated directly (1):
- PRXL2A (peroxiredoxin like 2A): enables, IBA; IEA

Genes annotated directly: enables, IEA (18):
- A0A8I3N0Y4
- A0A8I3NHE7
- A0A8I3NJR8
- A0A8I3S5X5
- APOA4 (apolipoprotein A4)
- APOE (apolipoprotein E)
- APOM (apolipoprotein M)
- CAT (catalase)
- CYGB (cytoglobin)
- FABP1 (fatty acid binding protein 1)
- PRDX1 (peroxiredoxin 1)
- PRDX2 (peroxiredoxin 2)
- PRDX3 (peroxiredoxin 3)
- PRDX4 (peroxiredoxin 4)
- PRDX6 (peroxiredoxin 6)
- SELENOS (selenoprotein S)
- TP53INP1 (tumor protein p53 inducible nuclear protein 1)
- UBIAD1 (UbiA prenyltransferase domain containing 1)

Further genes annotated to more specific terms (57):
A0A8I3MPJ5, A0A8I3MQV8, A0A8I3NP28, A0A8I3NWL4, A0A8I3NXE5, A0A8I3NY67, A0A8I3PI24, A0A8I3PNA7, A0A8I3PR58, ALOX5AP, CP, DUOX2, EPX, GPX1, GPX2, GPX3, GPX4, GPX5, GPX6, GPX7, GPX8, GSR, GSTK1, GSTO1, GSTO2,
HBA, HBB, HBM, HBQ1, LOC100855634, LOC119870527, LOC485255, LOC609402, LPO, LTC4S, MB, MGST1, MGST2, MGST3, MPO, NXN, PRDX5, PTGES, PTGS1, PTGS2, PXDN, PXDNL, SELENOT, SESN2, SOD1,
SOD2, SOD3, SRXN1, TPO, TXNRD1, TXNRD2, TXNRD3
